# Early-onset immune dysregulation with autoimmunity due to DOCK11 partial deficiency

Organism: Homo sapiens
Source: Orphanet rare diseases and associated genes

Associated genes (1):
- DOCK11 (dedicator of cytokinesis 11): disease-causing germline mutation(s), PMID:36952639

Identifier: ORPHA:658946
Parent terms: is a Immune dysregulation with inflammatory bowel disease; is a Genetic immune deficiency with skin involvement; is a Immunodeficiency syndrome with autoimmunity; is a Mixed autoinflammatory and autoimmune syndrome; is a Immune deficiency with skin involvement
